Organism: Homo sapiens
Source: Enrichr library DepMap CRISPR GeneDependency CellLines 2023
Set type: genes whose CRISPR knockout reduces the fitness of a cancer cell line
Resource: https://depmap.org/

Genes (370):
TEPSIN, COMT, TSEN34, RRAGA, RRAD, AXIN1, RTRAF, GIT2, UFC1, MEX3A, TEN1, CDC42SE1, EMC1, KATNB1, PC, CHST4, LCMT2, ERBB2, STN1, POC1A, OR4N2, OR4C46, HIGD2A, PTP4A1, MAP3K11,
NACA2, RALGAPA1, TEFM, JMJD6, UBE2O, SSX5, H2AC25, REST, C2orf76, MAP3K6, CD2BP2, RBM18, COG2, SYNPO2L, SEPTIN2, COXFA4L2, CLDN19, FAM117A, DENND2D, MT2A, SPAG5, RRAGC, TNFSF10, RELA, SETD1B,
TUBE1, ARMC5, POLR3D, EPOP, ITGB1, KIFBP, CARM1, ENO1, TNPO1, FAM229A, GOLGA8N, RAB35, PFDN4, ACTL7A, SCG5, PDCL3, NFKBIE, MRPL40, DISP2, YAP1, PARL, ATP13A1, PITRM1, ZNRD2, MGAT2,
GET1, LENG1, ARF6, NFRKB, ADAM11, NEMF, GP1BB, PPP6C, ICE2, H2AC8, RCOR1, ATP23, MRPL17, PPP6R3, TMEM41B, LCMT1, ARHGEF7, NUMB, AIFM1, TIMM17A, C1QTNF4, SCRT1, CTAGE9, UCHL5, DIDO1,
RANBP1, CKAP2, MIX23, SLFNL1, EIPR1, UBE2S, KIF14, UBE3D, MT1G, STXBP3, SPTSSA, PPP5C, XRCC1, FIS1, KMT5B, GIGYF2, XYLT2, POT1, ANKRD11, VPS4A, H3C11, MAP1LC3B, SEPSECS, ATP5MC2, DPM2,
ATP6V0E1, KCNK12, SYNCRIP, TMED1, SCYL1, ENDOG, MLX, FOXO3B, STAMBP, RGP1, CERS2, MRPS15, UBA6, EXOC4, CNOT7, CIAO2A, WDR4, ZFP36L2, MBTPS2, CCDC142, PSMF1, NSRP1, WWTR1, ZFC3H1, DPM3,
C16orf86, CNIH2, EFNA3, SCRN2, HSF1, DNAJC2, NCKAP1, SERINC4, LRRC71, UFL1, TIPRL, SLC35B2, NUP58, KDM8, PTPN1, RMI2, OXSM, ERBB3, GOLGA6L6, TUBD1, ALDH3B2, TM2D3, RSRC2, BICD2, PYURF,
TSR3, LRRC37A2, ZRANB2, BRD2, MT1HL1, KIF22, TPRKB, DNAJB12, BIRC2, AGAP9, SUB1, SLC25A28, HAO2, ALG10B, CAPRIN1, TECR, CCNC, RTTN, SETD5, DDA1, USP15, E2F3, TMED5, SRSF9, TFAP4,
METTL1, CXXC1, MARK2, WDR26, TBL1XR1, JUNB, INTS15, IMMT, PABIR1, ANKRD49, LEMD2, PRMT7, YIPF6, SMURF2, MRPL12, TMEM165, FOSL1, DRAP1, TRIM49D1, HNRNPF, CSDE1, OST4, UBE2H, SLC25A10, EEF1E1,
RSAD1, CIT, SNRPA, NAA30, TIPARP, GLMN, INHBE, ZDHHC8, BEND3, COG5, EGLN1, ITGA3, RMND5A, TOX4, MRE11, CFDP1, CEPT1, OR4D10, EFR3A, POLR1G, DPM1, GRK2, FAM220A, NPB, H3C12,
KRTAP10-9, DNLZ, LAMTOR4, P2RY6, MRPL54, ZNHIT1, CLK2, THOC6, USP18, GPATCH1, SRRM2, BLTP2, TM2D2, EIF4E2, REC8, ZC3H13, HAPLN2, NSMCE2, NGFR, TRIM28, PIK3R4, MAFF, SNAI2, EIF3L, TEAD3,
PIK3CA, PIGY, RASA4, EDC4, EGFR, PTK2, AMY2A, RIPK3, PNISR, KLF5, CEP135, NRBF2, IRF2, CTBP2, LRFN4, TEDC2, NDE1, TASOR2, DOLPP1, SSX3, FAM91A1, UBE2K, MRPS31, MEIOC, DCP2,
PDCD5, CFAP276, SPICE1, TRAPPC2L, RBM33, CACNA1G, YEATS2, BRMS1, CACNB3, DNAJB6, TFPT, TP63, MARCHF5, STX4, PLEKHM1, NR2C2AP, TXNRD1, NAA35, EHMT2, ADPRS, VTI1B, FBXO11, CDC42EP2, VPS52, TRIM9,
RARS2, CKS2, MRPS35, JAG1, RNF31, INS, NUP35, LSM12, NSMCE1, CTSW, DHX29, INTS14, SREBF1, ILK, ZNF91, B3GNT2, EEIG2, COQ2, SEC62, UBA5, ARID2, NISCH, ARPC2, MGAT1, H2AC21,
AREL1, RAB6A, SINHCAF, DROSHA, CNOT6L, PLAC8, UNC50, VPS54, FGFR1OP2, TBC1D31, CEP55, SLC30A7, IFITM2, H3C1, RPRD1B, PRR7, OR4K1, BIRC6, TADA2A, CDK6

Gene set: SCaBER
